PMC6859500-mmc5.xlsx-Common Down T T TAS-75 Common Downregulated Elements In TGF-b And TGF-b TAS
Homo sapiens, Enrichr library Rummagene signatures

Study: PMC6859500
Set type: gene sets mined from supplementary tables of open-access papers
Resource: https://rummagene.com/

Labelled down (70):
RGS16 OASL SLC37A4 XKRX SERPINB4 ANK1 TGM1 ULBP3 CIITA CCNE2 RHOV PTPRZ1 NR5A2 ID1 AQP3 SLPI INPP5D NFKBIZ FGF2 TMEM45B ID3 SPRR1A KITLG SERPINB10 SECTM1
CCL22 ELF3 E2F1 E2F2 RASSF5 CXCR2 TSPAN8 POU2AF3 ALDH1A1 HPDL CYP3A5 SERPINB3 HPGD RIBC2 OLFM4 GRHL3 DAPL1 GGT6 BMP3 ST6GALNAC1 THRB PSCA ULBP2 CDH23 KRT13
ULBP1 SPINK5 TMEM140 SOX2 CH25H SULT2B1 BLCAP MAB21L3 LYPD6B NOXA1 ID4 CYP3A43 BARX2 BCO1 SCNN1A RASL11A TBX20 ZNF488 EPB41L4A SLCO4A1
